Organism: Homo sapiens
Source: miEAA, NPInter mature

microRNAs (58):
hsa-miR-100-5p, hsa-miR-101-3p, hsa-miR-106a-3p, hsa-miR-124-3p, hsa-miR-1252-5p, hsa-miR-1263, hsa-miR-1297, hsa-miR-130a-3p, hsa-miR-130b-3p, hsa-miR-1323, hsa-miR-136-3p, hsa-miR-142-3p, hsa-miR-144-3p, hsa-miR-150-3p, hsa-miR-154-3p, hsa-miR-16-1-3p, hsa-miR-190a-5p, hsa-miR-190b-5p, hsa-miR-2054, hsa-miR-2110, hsa-miR-222-3p, hsa-miR-26a-2-3p, hsa-miR-26b-3p, hsa-miR-301b-3p, hsa-miR-3125,
hsa-miR-3148, hsa-miR-3180-3p, hsa-miR-3189-3p, hsa-miR-324-3p, hsa-miR-335-3p, hsa-miR-362-3p, hsa-miR-375-3p, hsa-miR-377-3p, hsa-miR-380-3p, hsa-miR-4271, hsa-miR-4295, hsa-miR-4465, hsa-miR-496, hsa-miR-500a-3p, hsa-miR-500b-5p, hsa-miR-501-3p, hsa-miR-548a-3p, hsa-miR-548e-3p, hsa-miR-548f-3p, hsa-miR-548m, hsa-miR-548o-3p, hsa-miR-548x-3p, hsa-miR-562, hsa-miR-567, hsa-miR-570-3p,
hsa-miR-605-5p, hsa-miR-607, hsa-miR-635, hsa-miR-653-5p, hsa-miR-671-3p, hsa-miR-7-2-3p, hsa-miR-888-3p, hsa-miR-889-3p

microRNA set: COX5A
